ZNF791 (zinc finger protein 791)
Homo sapiens, ChEA3 tissue library, circulatory

Content: genes co-expressed with the factor in samples of this tissue

Co-expressed genes (300):
ZNF506, ZNF708, ZNF347, AGO3, ZNF141, ZNF431, CCDC30, ZNF445, CDKL5, OLA1P3, ZNF562, ZNF529, MTO1, ARID2, CTD-2554C21.2, TUT4, C4orf36, KLRD1, ATXN7, C12orf76, ZFP14, EFCAB13, KRABD5, GALR1, SCAF11,
SHPRH, ZNF814, NPIPB4, USF3, ZNF283, ZNF8, ZNF154, HELB, HMBOX1, RASEF, CYB5R4, ZNF440, KANSL1L, RP11-153M7.3, FAM47E, INO80D, AK9, PCDHA4, C4BPB, KMT2C, CCDC125, APOL4, GADL1, SPATA6L, ZNF383,
PPP5D1P, TEX9, ELF2, GLB1L3, AKR1B15, DELEC1, ACSBG1, ZNF37A, CFLAR, ATAD2B, NIBAN3, ASH1L, RP11-646I6.3, EFCAB5, STK33, TTC34, GOLGA2P5, SPDYE16, NPAP1, ODF2L, ZNF587, CYB5R5, GPR155, BAZ2B, AC024560.3,
SERPINA10, TMC2, PHIP, B4GALNT2, RNPC3, RP11-453N18.1, POLK, XRN1, KIAA2012, MTRFR, UNC80, KLF8, AC008072.1, ZNF37BP, ZBTB44, GABPB2, RPS6KA5, MUC20, PTGR2, ZNF546, ZNF774, POU2F1, HLA-L, FGF13, ACSM2A,
FAM221A, BMS1P1, PDE6A, ZBTB25, LRCH3, UBN2, C2orf92, CCDC66, SREK1, SGK3, IGFL4, ZNF675, TRAPPC3L, CNKSR3, POC1B, HOOK3, MED28, NIPBL, SACK1F, N4BP2L2, AC073333.1, ADH4, TIGD1, DDHD1, RP11-455G16.1,
IYD, DYNAP, DHX36, NUFIP2, INTS6, CFL1P1, AL023806.1, SNX29P2, CTD-2311M21.2, EPPIN, USP15, ZNF91, ZNF611, USP49, RP11-33B1.1, ZNF800, GPATCH2L, SAMD8, RP11-9J18.1, RP11-484L7.2, OPHN1, KDM7A, ZNF429, MAGI2, PRDM5,
KIAA0825, C8orf34, ZNF670-ZNF695, RGMA, RBAK, MBD5, ZNF793, LHFPL5, ABHD12B, ALG11, ZNF44, ADCY2, BRD10, CRLF3, SOS2, STK3, TET2, ATRX, TCEANC2, PFN1P2, ERVW-1, ZNF667, PRRG4, NXNL2, AAK1,
ZNF292, GCSAML, RAB21, ZNF136, SNX13, LPP, AKAP9, GATAD1, ZNF626, BLOC1S6, ZNF264, EYS, GTF2IP7, POU5F2, WHAMMP3, SSBP2, NWD1, SLC35A3, CAPS2, REV3L, SLC27A5, PHC3, CBLB, TMEM236, SMG1,
ZNF555, C2CD3, USP45, DLEU1, AP3B2, CCDC200, NPAT, RP11-226E21.4, SYT15, KCNJ13, ANKLE1, RP11-124L9.2, LYRM7, MYSM1, TPH2, ZNF765, RP11-308D16.2, AL136097.1, GPR82, ZNF519, ATP10B, RPAP2, LRRTM2, SYNE2, LRIG2,
XIAP, ZEB2, CCDC122, REL, POLR1HASP, BRAF, TERF1, HAPSTR1, RP11-307A17.2, DRC8, ZNF233, NSD3, ADGRE2, KCNB1, ANKRD20A19P, PATE4, SPDYE5, ZNF33A, DDX50P1, SMAD2, ZNF808, ZC3H11D, SCAND2P, ASPA, ASB4,
VNN3P, DPY19L2P2, PDXDC2P, FRA10AC1, BRWD1, PTBP2, RALGAPA1, LINC02898, NFAT5, CIMIP5, ZNF480, STARD9, ZNF43, BBIP1, HTN1, LCOR, ZNF100, BPTF, ZFYVE16, ZNF83, RORA, PARP15, KYNU, GOLGA4, ARID1B,
C15orf40, ZNF439, AP4S1, ZC3H6, CLEC4E, CYP46A1, LATS1, AC009060.1, SAG, PUS7L, CFAP69, PAPOLG, ZNF638, PIAS1, TYW5, CLK4, RDH16, NFX1, ADGRG2, CEP350, ACSM2B, C5AR2, CFAP221, MKLN1, ALG13
